Organism: Mus musculus
Source: singleCellBase
Tissue: Multiple tissues

Markers, PMID 32553158 (1):
Pecam1

Cell type: Melanoma cells, Multiple tissues
Subtypes: Intravascular melanoma cells
Papers: Human metastaticmelanoma patient GSE72056Single Cell RNaseq data from NRAS Mouse model GEO
